Organism: Danio rerio
Source: FishEnrichr
Each entry lists genes linked to the term through PubMed papers that mention both.

mir126a, flt4, cxcl12a, gipc1, rasgrp4, stab2, hoxc9a (vascular lymphangioblast)
dre-mir-137-1, dre-mir-137-2, 100885853, tnfa, adgra2, traf2a, reck (ventral root)
klf6a, neurog1, en1a, olig2, gnrh3, klf7a (ventral spinal nerve)
kiss1, kiss2, klf6a, klf7a, fgf16, spred2b (ventral telencephalon)
tbx5a, hmmr, sox9b, popdc2, nrg1 (ventricular epicardium)
192346, klf6a, nkx2-5, dusp6, klf7a, kcnb1, kcng4b, greb1 (ventricular system development)
met, kif11, tp53, smad3b, ncstn, klf8, smad3a (ventricular zone)
mir145, shha, srfa, prdm1a, dmrt2b (visceral muscle development)
kctd15b, hs3st1l1, kcnh1a, cacna1ab, chd2 (voltage-gated channel activity)
amigo1, chrnd, kctd15b, hs3st1l1, kcnh1a, kcnq3 (voltage-gated potassium channel activity)
irx1b, otx2a, otx2b, pax6a, fez1, wnt3, shha (zona limitans intrathalamica)

Collection: Phenotype GeneRIF
